Organism: Caenorhabditis elegans
Source: WormEnrichr library Coexpression Predicted GO Biological Process 2018
Set type: genes predicted for the term from their co-expression with genes already linked to it

Genes (200):
unc-16, kpc-1, glr-5, unc-80, egl-19, ceh-18, cmk-1, unc-13, mec-4, unc-43, feh-1, ser-3, abts-3, twk-13, hda-4, inpp-1, unc-17, daf-4, pde-3, unc-70, egl-10, unc-79, qui-1, gpa-7, lgc-30,
unc-73, gsa-1, cle-1, mml-1, lgc-58, twk-43, dyc-1, unc-44, clip-1, B0198.3, ncx-4, ehs-1, pde-1, twk-17, camt-1, che-3, saeg-1, crh-1, mgl-2, amt-3, mvk-1, npr-3, unc-14, spsb-1, lron-14,
gbb-1, nlg-1, pkc-1, scd-2, egl-8, frm-3, cha-1, acr-5, unc-64, trp-1, egl-36, arl-13, olrn-1, lgc-55, syg-1, par-1, cdka-1, ser-4, unc-10, dgk-1, unc-103, zfp-1, jac-1, dlk-1, cpna-5,
aex-3, sol-1, F10E7.9, gcy-28, exc-7, unc-68, unc-33, cfi-1, dys-1, jnk-1, sad-1, egl-2, gnrr-4, unc-89, gpcp-1, unc-26, kin-1, cccp-1, rga-6, lit-1, unc-53, gbb-2, plx-2, mef-2, unc-49,
lgc-38, unc-41, lin-2, slo-2, ckk-1, dkf-2, npr-23, unc-77, bug-1, trk-1, mec-1, tub-2, phkb-1, tbc-16, ubc-17, syd-1, lin-14, rimb-1, kin-2, kin-29, dig-1, nhr-3, dop-2, ckr-2, cca-1,
dop-3, exp-1, tpa-1, mnk-1, unc-82, unc-58, snt-4, madd-4, tag-180, tax-6, lgc-31, pde-6, unc-2, osm-3, marc-5, osm-1, frm-1, twk-48, jph-1, gar-1, unc-18, acy-2, kcc-2, hif-1, acy-1,
plc-1, rbc-1, zoo-1, ptp-3, sma-9, twk-39, gar-2, pkc-2, rbf-1, rpm-1, mca-3, sms-3, slo-1, ccb-1, ida-1, snt-5, zfh-2, pdfr-1, lgc-39, unc-31, mec-2, pde-4, daf-2, tmc-1, daf-5,
tyra-3, unc-9, vab-10, nac-3, lad-2, unc-63, mgl-3, snt-1, dop-5, tmem-107, ndx-9, tom-1, dyn-1, acr-6, unc-36, mlk-1, lin-59, nca-2, Y65B4A.2, pac-1, glr-1, ptl-1, npr-14, F21D12.3, che-12

Gene set: positive regulation of protein transport (GO:0051222)
